Phenotype: abnormal facial morphology
Species: Mus musculus
Database: Mouse Genome Informatics, Mammalian Phenotype annotations of single-gene genotypes
Description: any structural anomaly of the face
Identifier: MP:0003743
Parent terms: is a abnormal craniofacial morphology; is a abnormal head morphology
Child terms with annotated genes: abnormal snout morphology (304); abnormal mouth morphology (750); abnormal nose morphology (216); abnormal paranasal sinus morphology (5); abnormal viscerocranium morphology (668); increased facial tumor incidence (6); facial cleft (60); abnormal forehead morphology (25); abnormal periorbital region morphology (11); abnormal facial muscle morphology (16); abnormal face size (50); abnormal face shape (23); abnormal midface morphology (30); abnormal face development (9); abnormal facial skin morphology (8)
Further genes annotated only to more specific terms: 1027

Genes whose perturbation gives this phenotype (101):
- Lrrk1 (leucine-rich repeat kinase 1): Lrrk1<tm1.1Smo>/Lrrk1<tm1.1Smo> PMID:23526378
- Kdm3b (KDM3B lysine (K)-specific demethylase 3B): Kdm3b<em1(IMPC)Tcp>/Kdm3b<em1(IMPC)Tcp>
- Msx1 (msh homeobox 1): Msx1<tm2.1(cre/ERT2)Bero>/Msx1<tm1Bero> PMID:23090744; Msx1<tm1b(KOMP)Wtsi>/Msx1<tm1b(KOMP)Wtsi>
- Fuz (fuzzy planar cell polarity protein): Fuz<em1(IMPC)Mbp>/Fuz<em1(IMPC)Mbp>
- Slc27a4 (solute carrier family 27 (fatty acid transporter), member 4): Slc27a4<tm1Wsr>/Slc27a4<tm1Wsr> PMID:12821645; Slc27a4<tm1.1Wsr>/Slc27a4<tm1.1Wsr> PMID:12821645
- Rexo1 (REX1, RNA exonuclease 1): Rexo1<em1(IMPC)J>/Rexo1<em1(IMPC)J>
- Abca12 (ATP-binding cassette, sub-family A member 12): Abca12<em1(IMPC)J>/Abca12<em1(IMPC)J>
- dmpy (dumpy): dmpy/dmpy PMID:7328306
- Sppl3 (signal peptide peptidase 3): Sppl3<em1(IMPC)Bay>/Sppl3<em1(IMPC)Bay>
- Ndst1 (N-deacetylase/N-sulfotransferase (heparan glucosaminyl) 1): Ndst1<tm1.1Grob>/Ndst1<tm1.1Grob> PMID:16020517
- Ednra (endothelin receptor type A): Ednra<tm1b(EUCOMM)Hmgu>/Ednra<tm1b(EUCOMM)Hmgu>
- Kmt2a (lysine (K)-specific methyltransferase 2A): Kmt2a<tm1(AFF1)Ksy>/Kmt2a<+> PMID:16551973
- Lrig1 (leucine-rich repeats and immunoglobulin-like domains 1): Lrig1<tm1Ita>/Lrig1<tm1Ita> PMID:12067728
- Gli3 (GLI-Kruppel family member GLI3): Gli3<Xt-3H>/Gli3<+> PMID:5806166
- Ror2 (receptor tyrosine kinase-like orphan receptor 2): Ror2<tm1.2Meg>/Ror2<tm1.2Meg> PMID:22343533
- Hand2 (heart and neural crest derivatives expressed 2): Hand2<tm2Eno>/Hand2<tm2Eno> PMID:19211672
- Kif1b (kinesin family member 1B): Kif1b<tm1b(KOMP)Wtsi>/Kif1b<tm1b(KOMP)Wtsi>
- Mllt10 (myeloid/lymphoid or mixed-lineage leukemia; translocated to, 10): Mllt10<em1(IMPC)Mbp>/Mllt10<em1(IMPC)Mbp>
- Slc26a2 (solute carrier family 26 (sulfate transporter), member 2): Slc26a2<em1(IMPC)Bay>/Slc26a2<em1(IMPC)Bay>
- Hras (Hras proto-oncogene, GTPase): Hras<tm2Xbr>/Hras<tm2Xbr> PMID:18483625
- Clps (colipase, pancreatic): Clps<tm1Lowe>/Clps<tm1Lowe> PMID:11751900
- Cdk13 (cyclin dependent kinase 13): Cdk13<tm1d(EUCOMM)Hmgu>/Cdk13<tm1d(EUCOMM)Hmgu> PMID:31440507
- Cbs (cystathionine beta-synthase): Cbs<tm1Unc>/Cbs<tm1Unc> PMID:7878023
- Kras (Kras proto-oncogene, GTPase): Kras<tm4.1Bbd>/Kras<tm4.1Bbd> PMID:25359213
- Pds5b (PDS5 cohesin associated factor B): Pds5b<tm1Jmi>/Pds5b<tm1Jmi> PMID:17652350
- Ube3b (ubiquitin protein ligase E3B): Ube3b<em1(IMPC)Bay>/Ube3b<em1(IMPC)Bay>
- Tuba1a (tubulin, alpha 1A): Tuba1a<em1(IMPC)Bay>/Tuba1a<em1(IMPC)Bay>
- Frem2 (Fras1 related extracellular matrix protein 2): Frem2<my>/Frem2<my>
- Gdf11 (growth differentiation factor 11): Gdf11<tm2b(EUCOMM)Hmgu>/Gdf11<tm2b(EUCOMM)Hmgu>
- Tacc3 (transforming, acidic coiled-coil containing protein 3): Tacc3<tm1Tno>/Tacc3<tm1Tno> PMID:17359303
- Pedm83: Pedm83/Pedm83<+>
- Bey (bulgy-eye): Bey/Bey<+> PMID:9626498
- Ep300 (E1A binding protein p300): Ep300<tm1Dli>/Ep300<tm1Dli> PMID:9590171
- Hoxa3 (homeobox A3): Hoxa3<tm1Mrc>/Hoxa3<tm1Mrc> PMID:1673020
- Raf1 (Raf1 proto-oncogene, serine/threonine kinase): Raf1<tm1.1Bgn>/Raf1<+> PMID:21339642
- Gnptab (N-acetylglucosamine-1-phosphate transferase, alpha and beta subunits): Gnptab<nym>/Gnptab<nym> PMID:25107912
- Disp1 (dispatched RND transporter family member 1): Disp1<tm1Amc>/Disp1<tm1Amc> PMID:15269168; Disp1<icb>/Disp1<icb> PMID:15576405
- Med13l (mediator complex subunit 13-like): Med13l<em1(IMPC)Mbp>/Med13l<em1(IMPC)Mbp>
- Xylt1 (xylosyltransferase 1): Xylt1<em1(IMPC)J>/Xylt1<em1(IMPC)J>
- Zfp414 (zinc finger protein 414): Zfp414<em1(IMPC)Bay>/Zfp414<em1(IMPC)Bay>
- Tbc1d32 (TBC1 domain family, member 32): Tbc1d32<em1(IMPC)J>/Tbc1d32<em1(IMPC)J>
- Trp63 (transformation related protein 63): Trp63<tm2Brd>/Trp63<tm2Brd> PMID:10227293; Trp63<tm1Brd>/Trp63<tm1Brd> PMID:10227293
- Papss2 (3'-phosphoadenosine 5'-phosphosulfate synthase 2): Papss2<em1(IMPC)Bay>/Papss2<em1(IMPC)Bay>
- Col11a1 (collagen, type XI, alpha 1): Col11a1<em1(IMPC)Bay>/Col11a1<em1(IMPC)Bay>
- Dnmt3b (DNA methyltransferase 3B): Dnmt3b<em1(IMPC)Mbp>/Dnmt3b<em1(IMPC)Mbp>
- Focad (focadhesin): Focad<em1(IMPC)Bay>/Focad<em1(IMPC)Bay>
- Apaf1 (apoptotic peptidase activating factor 1): Apaf1<tm1Mak>/Apaf1<tm1Mak> PMID:9753321
- Ids (iduronate 2-sulfatase): Ids<tm1Dkji>/Y PMID:20652491
- Pkdcc (protein kinase domain containing, cytoplasmic): Pkdcc<em1(IMPC)Mbp>/Pkdcc<em1(IMPC)Mbp>
- Fgfr2 (fibroblast growth factor receptor 2): Fgfr2<tm3.1Lni>/Fgfr2<tm3.1Lni> PMID:12135917
- Col27a1 (collagen, type XXVII, alpha 1): Col27a1<em1(IMPC)Mbp>/Col27a1<em1(IMPC)Mbp>
- Rbm45 (RNA binding motif protein 45): Rbm45<em1(IMPC)J>/Rbm45<em1(IMPC)J>
- B9d1 (B9 protein domain 1): B9d1<tm1a(EUCOMM)Wtsi>/B9d1<tm1a(EUCOMM)Wtsi> PMID:21763481
- Hmox1 (heme oxygenase 1): Hmox1<em1(IMPC)Mbp>/Hmox1<em1(IMPC)Mbp>
- Pcgf3 (polycomb group ring finger 3): Pcgf3<em1(IMPC)Bay>/Pcgf3<em1(IMPC)Bay>
- Hesx1 (homeobox gene expressed in ES cells): Hesx1<em1(IMPC)J>/Hesx1<em1(IMPC)J>
- Trpm6 (transient receptor potential cation channel, subfamily M, member 6): Trpm6<tm1.1Rws>/Trpm6<tm1.1Rws> PMID:19692351
- Amt (aminomethyltransferase): Amt<em1(IMPC)Tcp>/Amt<em1(IMPC)Tcp>
- Otx2 (orthodenticle homeobox 2): Otx2<tm3Tlam>/Otx2<tm3Tlam> PMID:17980036
- Enkur (enkurin, TRPC channel interacting protein): Enkur<em1(IMPC)Mbp>/Enkur<em1(IMPC)Mbp>
- Wdfy3 (WD repeat and FYVE domain containing 3): Wdfy3<em1(IMPC)Mbp>/Wdfy3<em1(IMPC)Mbp>
- Tfap2a (transcription factor AP-2, alpha): Tfap2a<tm1Will>/Tfap2a<tm2.1Will> PMID:25381013
- Wdr11 (WD repeat domain 11): Wdr11<Gt(Ayu21-KBW205)Imeg>/Wdr11<Gt(Ayu21-KBW205)Imeg> PMID:29263200
- Uggt1 (UDP-glucose glycoprotein glucosyltransferase 1): Uggt1<em1(IMPC)Mbp>/Uggt1<em1(IMPC)Mbp>
- Foxi3 (forkhead box I3): Foxi3<tm1.2Akg>/Foxi3<tm1.2Akg> PMID:24650709
- Tmem132a (transmembrane protein 132A): Tmem132a<tm1b(KOMP)Wtsi>/Tmem132a<tm1b(KOMP)Wtsi>
- Bcl11b (B cell leukemia/lymphoma 11B): Bcl11b<tm1.1(KOMP)Vlcg>/Bcl11b<tm1.1(KOMP)Vlcg>
- Pcsk5 (proprotein convertase subtilisin/kexin type 5): Pcsk5<tm1b(KOMP)Mbp>/Pcsk5<tm1b(KOMP)Mbp>
- Hbs1l (Hbs1-like (S. cerevisiae)): Hbs1l<tm1a(KOMP)Wtsi>/Hbs1l<tm1a(KOMP)Wtsi> PMID:30707697
- Slc35d1 (solute carrier family 35 (UDP-glucuronic acid/UDP-N-acetylgalactosamine dual transporter), member D1): Slc35d1<tm2b(EUCOMM)Hmgu>/Slc35d1<tm2b(EUCOMM)Hmgu>
- Xpot (exportin, tRNA (nuclear export receptor for tRNAs)): Xpot<tm3b(EUCOMM)Hmgu>/Xpot<tm3b(EUCOMM)Hmgu>
- Nxn (nucleoredoxin): Nxn<tm1b(EUCOMM)Wtsi>/Nxn<tm1b(EUCOMM)Wtsi>; Nxn<em1(IMPC)J>/Nxn<em1(IMPC)J>; Nxn<em1(IMPC)Bay>/Nxn<em1(IMPC)Bay>
- pn (pugnose): pn/pn
- Gata3 (GATA binding protein 3): Gata3<tm1Gsv>/Gata3<tm1Gsv> PMID:18955134
- Chrnb1 (cholinergic receptor nicotinic beta 1 subunit): Chrnb1<em1(IMPC)Bay>/Chrnb1<em1(IMPC)Bay>
- Fos (Fos proto-oncogene, AP-1 transcription factor subunit): Fos<em1(IMPC)Mbp>/Fos<em1(IMPC)Mbp>
- Pax6 (paired box 6): Pax6<tm1.1Ued>/Pax6<tm1.1Ued> PMID:19500363
- Snx3 (sorting nexin 3): Snx3<tm1.1(KOMP)Vlcg>/Snx3<tm1.1(KOMP)Vlcg>
- Gatad2b (GATA zinc finger domain containing 2B): Gatad2b<tm1a(EUCOMM)Hmgu>/Gatad2b<+> PMID:38238293
- Cdk20 (cyclin dependent kinase 20): Cdk20<em1(IMPC)Bay>/Cdk20<em1(IMPC)Bay>
- Mthfd2 (methylenetetrahydrofolate dehydrogenase (NAD+ dependent), methenyltetrahydrofolate cyclohydrolase): Mthfd2<tm1b(EUCOMM)Wtsi>/Mthfd2<tm1b(EUCOMM)Wtsi>
- Lgi4 (leucine-rich repeat LGI family, member 4): Lgi4<tm1.1(KOMP)Vlcg>/Lgi4<tm1.1(KOMP)Vlcg>
- Shroom3 (shroom family member 3): Shroom3<em1(IMPC)Bay>/Shroom3<em1(IMPC)Bay>
- Mgat2 (mannoside acetylglucosaminyltransferase 2): Mgat2<tm1.1Jxm>/Mgat2<tm1.1Jxm> PMID:11805078
- Gusb (glucuronidase, beta): Gusb<tm2Sly>/Gusb<tm2Sly> PMID:12403825; Gusb<tm3Sly>/Gusb<tm3Sly> PMID:12403825
- Ptpn11 (protein tyrosine phosphatase, non-receptor type 11): Ptpn11<tm4.2Bgn>/Ptpn11<+> PMID:21339643
- Tmem107 (transmembrane protein 107): Tmem107<tm1Lex>/Tmem107<tm1Lex> PMID:28954202
- Pgap1 (post-GPI attachment to proteins 1): Pgap1<oto>/Pgap1<oto> PMID:4019727
- Ebf2 (early B cell factor 2): Ebf2<em1(IMPC)Mbp>/Ebf2<em1(IMPC)Mbp>
- Itgb1 (integrin beta 1 (fibronectin receptor beta)): Itgb1<tm2Son>/Itgb1<tm2Son> PMID:9553049
- Axin2 (axin 2): Axin2<tm1b(KOMP)Wtsi>/Axin2<tm1b(KOMP)Wtsi>
- Lztr1 (leucine-zipper-like transcriptional regulator, 1): Lztr1<tm1a(EUCOMM)Wtsi>/Lztr1<+> PMID:30442762
- Ptov1 (prostate tumor over expressed gene 1): Ptov1<em1(IMPC)Bay>/Ptov1<em1(IMPC)Bay>
- Ubn2 (ubinuclein 2): Ubn2<em1(IMPC)Tcp>/Ubn2<em1(IMPC)Tcp>
- Tbx1 (T-box 1): Tbx1<tm1Pa>/Tbx1<tm1Pa> PMID:11242110
- Tmem94 (transmembrane protein 94): Tmem94<em1Mcvm>/Tmem94<em1Mcvm> PMID:30526868
- Cacna1s (calcium channel, voltage-dependent, L type, alpha 1S subunit): Cacna1s<tm1.1(KOMP)Vlcg>/Cacna1s<tm1.1(KOMP)Vlcg>
- Cep290 (centrosomal protein 290): Cep290<em1(IMPC)Mbp>/Cep290<em1(IMPC)Mbp>
- Slc25a1 (solute carrier family 25 (mitochondrial carrier, citrate transporter), member 1): Slc25a1<tm1b(EUCOMM)Wtsi>/Slc25a1<tm1b(EUCOMM)Wtsi>
- Gtf2ird1 (general transcription factor II I repeat domain-containing 1): Gtf2ird1<tm1Hrd>/Gtf2ird1<tm1Hrd> PMID:22198572
- Rab34 (RAB34, member RAS oncogene family): Rab34<tm1b(EUCOMM)Hmgu>/Rab34<tm1b(EUCOMM)Hmgu>
